Organism: Homo sapiens
Source: Enrichr library Rummagene signatures
Set type: gene sets mined from supplementary tables of open-access papers
Resource: https://rummagene.com/

Labelled down (395):
FBXO25, EXOSC5, NGEF, NEDD4, YDJC, PIWIL4, NR5A2, POLD4, SH2D4A, RELB, GSTA2, AVPI1, TNNI2, PHETA1, HES6, GARIN4, NEDD4L, SMAD1, POU2AF1, DAG1, TNFRSF10D, TK1, FAM107B, ENTPD8, DOK7,
TCIM, SULT1A2, GALNT7, GNG2, TRAF7, CA12, OCLN, SLC25A15, ALDOB, ANPEP, RBPJ, NRG4, F2RL1, FOXC1, SLC22A9, MTR, RAB27B, PSMB10, LGALS2, POLR2H, HAMP, MICALL1, MET, MGAT5, VWA2,
SLC41A1, MYO1C, SHANK2, PLA2G1B, EIF2AK3, CCNE1, TP53I11, GJB1, PROX1, CADPS2, CEBPD, LGR4, MOCOS, RTN4R, DDX11, PRKCSH, KLF6, KANK2, SLC25A37, RAB11FIP4, CLCF1, CXCL3, RBPMS2, ZBTB16, SPATA13,
ENC1, IGSF9, PPARD, SLC9A1, LYPD6B, SECTM1, CHRDL2, KCNQ1, LTF, TMEM102, CXCL1, TRABD, ZNF598, IDE, LRG1, TTC7A, BTN2A3P, RPS6KB2, CAMKK2, EPN3, NFATC1, NHSL3, DLG3, CFI, DUSP16,
BCL2L12, NOL6, OSBPL3, NPAS2, NOSTRIN, CHRNA7, CYBA, SMAGP, GSTA1, WWC1, HDAC11, TET3, HMGA1, PRSS16, TPBG, PRR15, HUNK, MARVELD3, IL27RA, DNASE1, ATP11B, MKNK1, TM4SF1, AKR1C1, KLF4,
RHOU, NME2P1, CHMP4C, SERPINA3, LMO4, CDC42EP5, EZH2, LARGE1, CPM, NME1-NME2, SEMA4G, DECR2, PRDM16, CC2D1A, HCFC1, ITPKA, BDH2, AKR1C4, TMCO4, PIEZO1, ZYX, AKR1C3, ASL, EHD4, PTPN14,
JUN, PACS1, PHYHD1, BDKRB1, PPM1J, SRPK1, MERTK, GALM, KCNK15, MMP14, H6PD, IQGAP2, TLR3, C4B, TCEA3, GPRIN2, CDH1, POLE4, FGFRL1, UBE2U, UBD, VTN, MICB, GPR160, DUSP4,
METRNL, BCL2L14, HOMER3, CHRFAM7A, ERBB3, RIMS3, C4B_2, ZNF704, TNFRSF10B, MGLL, TC2N, BCL2L15, SP100, DDX43, TARBP2, PTPRH, ARHGEF19, NET1, GFUS, ATP8B1, ZFHX3, SP110, ODAM, PALM3, BTN2A2,
SMARCD1, RASGRP3, GSTA3, TRPM4, CBLC, UBA7, HPD, CHAF1A, GSTA5, TANC1, SGSH, HTR3A, DPP3, SULT1A3, TNFRSF10C, DDX12P, POLD1, AMBP, GYS1, PIP5K1B, LRRN1, TCIRG1, RRAD, TRIM31, TMPRSS2,
RASEF, CRY2, RNASE1, FMO5, TGIF2, SULT1A4, NFE2L3, OTX1, CA9, TCF3, SLC22A23, TST, RNF144B, GATC, MPV17L, CXCL2, TNFRSF10A, PLEK2, ORAI1, ATP10B, FA2H, PLBD1, DUSP22, DOCK5, FDXR,
TMC7, GPC1, CTDSP1, LSR, ZBTB7B, RIPK3, MUC1, GPRC5C, CDC6, ARRB2, PMEL, MAPK6, OGFRL1, BTN2A1, MLEC, CDK9, ZFP36L1, CREB3L1, CTSE, ITGB6, IQSEC2, E2F1, SNX33, ATF3, IL17RE,
PYGL, SGK1, ATP11C, SLC22A25, GDF15, YAP1, TMEM97, PPRC1, SEL1L3, MCCC1, ZNF444, CAMK1D, H1-0, FRMD8, C4A, TSKU, CILK1, LRRK1, PBLD, EDN1, LYN, MSRA, C3, PDP1, SMPDL3B,
REEP6, LAMP3, CCN1, TRIM45, AKR1C2, TJP1, KIF1C, ZNF710, DDX11L8, OTUD7B, RAF1, MICA, DAZAP1, UGT1A6, CTNND1, BBC3, SMARCD2, FOSL2, FZD5, MYBBP1A, SMAD6, OTC, SULT1A1, SMO, IL1R2,
CEBPA, SLC16A7, ARHGEF10, TPD52L1, CCDC69, CCDC68, ESRP2, DIAPH1, RETSAT, TRAF4, TPST2, SKA3, EPHA1, LNX2, TBC1D16, CD24, EGFR, CES2, PSTPIP2, SPTBN5, DNMBP, ATP11A, SPRY1, BCL3, SAV1,
SAMHD1, NFKB2, NME2, IL15RA, PAQR7, FHIP1A, NDOR1, EIF4G1, GPT, NINJ1, RHOD, SLC19A1, PLEKHN1, ZMIZ2, ITGA6, EPHB4, IRF5, MPST, HLA-DMA, SLC35E1, OVOL1, OASL, ONECUT1, USP54, SLC22A10,
PLA2G10, GULP1, RBM38, MACC1, ALPK1, SERPINB1, SIPA1, CCNO, GALNT6, SLC26A9, CNN2, CFB, WDR77, FRMD8P1, OSMR, GPRC5A, TMEM220, ITPRID2, E2F3, FBP1

Set: PMC6547541-13059 2019 1713 MOESM2 ESM.xlsx-Eig DN-Unnamed 14
Study: PMC6547541
